Phenotype: polycystic kidney
Species: Mus musculus
Database: Mouse Genome Informatics, Mammalian Phenotype annotations of single-gene genotypes
Description: presence of multiple fluid-filled cysts in one or both kidneys
Identifier: MP:0008528
Synonyms: multiple renal cysts
Parent terms: is a kidney cyst

Genes whose perturbation gives this phenotype (104):
- Acvr2b (activin receptor IIB): Acvr2b<tm1.1(KOMP)Vlcg>/Acvr2b<+>
- Agtr1a (angiotensin II receptor, type 1a): Agtr1a<em1(IMPC)Rbrc>/Agtr1a<em1(IMPC)Rbrc>
- Agtr2 (angiotensin II receptor, type 2): Agtr2<tm1Tin>/Y PMID:10024874; Agtr2<tm1Tin>/Agtr2<tm1Tin> PMID:10024874
- Arih2 (ariadne RBR E3 ubiquitin protein ligase 2): Arih2<tm1.1(KOMP)Vlcg>/Arih2<+>
- Atp8b1 (ATPase, class I, type 8B, member 1): Atp8b1<em1(IMPC)Tcp>/Atp8b1<em1(IMPC)Tcp>
- b2b1146Clo: b2b1146Clo/b2b1146Clo
- b2b1163Clo: b2b1163Clo/b2b1163Clo
- b2b1200.2Clo: b2b1200.2Clo/b2b1200.2Clo
- b2b1200Clo: b2b1200Clo/b2b1200Clo
- b2b1291.2Clo: b2b1291.2Clo/b2b1291.2Clo
- b2b1291Clo: b2b1291Clo/b2b1291Clo
- b2b134Clo: b2b134Clo/b2b134Clo
- b2b2059Clo: b2b2059Clo/b2b2059Clo
- b2b243.2Clo: b2b243.2Clo/b2b243.2Clo
- b2b243Clo: b2b243Clo/b2b243Clo
- B9d1 (B9 protein domain 1): B9d1<tm1a(EUCOMM)Wtsi>/B9d1<tm1a(EUCOMM)Wtsi> PMID:21763481
- Bcl2 (B cell leukemia/lymphoma 2): Bcl2<tm1Dlo>/Bcl2<tm1Dlo> PMID:8170972; Bcl2<tm1Sjk>/Bcl2<tm1Sjk> PMID:8402909; Bcl2<tm1Mpin>/Bcl2<tm1Mpin> PMID:8755480; 2 more
- bh (brain hernia): bh/bh
- Bicc1 (BicC family RNA binding protein 1): Bicc1<tm1Emdr>/Bicc1<tm1Emdr>; Bicc1<m1Btlr>/Bicc1<m1Btlr>; Bicc1<tm1Emdr>/Bicc1<tm1Emdr> PMID:20215348; 1 more
- Bmp10 (bone morphogenetic protein 10): Bmp10<b2b2711Clo>/Bmp10<b2b2711Clo>
- Bmp4 (bone morphogenetic protein 4): Bmp4<tm2Blh>/Bmp4<+> PMID:16624858
- Bmp7 (bone morphogenetic protein 7): Bmp7<Tg(BCL2)114Cro>/Bmp7<Tg(BCL2)114Cro> PMID:9013703
- bpck: bpck/bpck PMID:19211713
- Br (brachyrrhine): Br/Br PMID:11511678
- C3ar1 (complement component 3a receptor 1): C3ar1<tm1.1(KOMP)Vlcg>/C3ar1<tm1.1(KOMP)Vlcg>
- Cc2d2a (coiled-coil and C2 domain containing 2A): Cc2d2a<b2b1035Clo>/Cc2d2a<b2b1035Clo>
- Ccdc39 (coiled-coil domain containing 39): Ccdc39<b2b1304Clo>/Ccdc39<b2b1304Clo>
- Ccdc88b (coiled-coil domain containing 88B): Ccdc88b<em1(IMPC)Tcp>/Ccdc88b<em1(IMPC)Tcp>
- Cep290 (centrosomal protein 290): Cep290<b2b1454Clo>/Cep290<b2b1454Clo>
- Ces1d (carboxylesterase 1D): Ces1d<em1(IMPC)Mbp>/Ces1d<em1(IMPC)Mbp>
- Cmpk1 (cytidine/uridine monophosphate kinase 1): Cmpk1<tm1b(EUCOMM)Wtsi>/Cmpk1<+>
- Cntrl (centriolin): Cntrl<b2b1468.1Clo>/Cntrl<b2b1468.1Clo>; b2b1468Clo/b2b1468Clo
- Crb3 (crumbs family member 3): Crb3<tm1.2Lprs>/Crb3<tm1.2Lprs> PMID:26631503
- Cxcr4 (C-X-C motif chemokine receptor 4): Cxcr4<b2b220Clo>/Cxcr4<b2b220Clo>
- Cys1 (cystin 1): Cys1<cpk>/Cys1<cpk>
- Dctn5 (dynactin 5): Dctn5<b2b315Clo>/Dctn5<b2b315Clo>
- Dnah11 (dynein, axonemal, heavy chain 11): Dnah11<b2b598Clo>/Dnah11<b2b598Clo>; Dnah11<b2b1289Clo>/Dnah11<b2b1289Clo>
- Dnal1 (dynein, axonemal, light chain 1): Dnal1<tm1.1(KOMP)Vlcg>/Dnal1<+>
- Dnm2 (dynamin 2): Dnm2<b2b2159Clo>/Dnm2<b2b2159Clo>
- Dspp (dentin sialophosphoprotein): Dspp<tm1.1(KOMP)Vlcg>/Dspp<tm1.1(KOMP)Vlcg>
- Efna5 (ephrin A5): Efna5<tm1b(EUCOMM)Wtsi>/Efna5<tm1b(EUCOMM)Wtsi>
- Ephb4 (Eph receptor B4): Ephb4<b2b2412Clo>/Ephb4<b2b2412Clo>
- Exosc3 (exosome component 3): Exosc3<tm1.1(KOMP)Vlcg>/Exosc3<+>
- Fam72a (family with sequence similarity 72, member A): Fam72a<tm1.1(KOMP)Vlcg>/Fam72a<tm1.1(KOMP)Vlcg>
- Fmn1 (formin 1): Fmn1<tm1Awb>/Fmn1<ld-Is(17;In2)1Gso> PMID:9234242
- Glis3 (GLIS family zinc finger 3): Glis3<tm1Amj>/Glis3<tm1Amj> PMID:19273592; Glis3<tm1Hiha>/Glis3<tm1Hiha> PMID:19481545
- Glyr1 (glyoxylate reductase 1 homolog (Arabidopsis)): Glyr1<em1(IMPC)Tcp>/Glyr1<em1(IMPC)Tcp>
- Gpa33 (glycoprotein A33 transmembrane): Gpa33<tm2b(KOMP)Wtsi>/Gpa33<tm2b(KOMP)Wtsi>
- Gpr39 (G protein-coupled receptor 39): Gpr39<em1(IMPC)Mbp>/Gpr39<em1(IMPC)Mbp>
- Grip1 (glutamate receptor interacting protein 1): Grip1<eb>/Grip1<eb> PMID:10974668
- H3f3b (H3.3 histone B): H3f3b<tm1.1(KOMP)Mbp>/H3f3b<tm1.1(KOMP)Mbp>
- Hmx2 (H6 homeobox 2): Hmx2<tm1.1(KOMP)Vlcg>/Hmx2<tm1.1(KOMP)Vlcg>
- Hoxd (homeobox D cluster): Hoxd<tm21(Hoxd11)Ddu>/Hoxd<tm21(Hoxd11)Ddu> PMID:18159948
- Ift88 (intraflagellar transport 88): Ift88<Tg737Rpw>/Ift88<Tg737Rpw> PMID:11773599
- Inpp5e (inositol polyphosphate-5-phosphatase E): Inpp5e<tm1.2Ssch>/Inpp5e<tm1.2Ssch> PMID:19668215
- Jade3 (jade family PHD finger 3): Jade3<em1(IMPC)Tcp>/Y
- Klrb1 (killer cell lectin-like receptor subfamily B member 1): Klrb1<tm1b(EUCOMM)Wtsi>/Klrb1<tm1b(EUCOMM)Wtsi>
- Krt2 (keratin 2): Krt2<tm1b(KOMP)Wtsi>/Krt2<tm1b(KOMP)Wtsi>
- Lama5 (laminin, alpha 5): Lama5<tm3Jhm>/Lama5<tm3Jhm> PMID:16790509; Lama5<tm3Jhm>/Lama5<tm3Jhm> PMID:20150535
- Lgr4 (leucine-rich repeat-containing G protein-coupled receptor 4): Lgr4<tm1.2Knis>/Lgr4<tm1.2Knis> PMID:16785743
- Lin7c (lin-7 homolog C, crumbs cell polarity complex component): Lin7c<tm1Dsb>/Lin7c<tm1Dsb> PMID:17923534
- Ltbp1 (latent transforming growth factor beta binding protein 1): Ltbp1<b2b1000Clo>/Ltbp1<b2b1000Clo>
- Ltbp3 (latent transforming growth factor beta binding protein 3): Ltbp3<em1(IMPC)Ccpcz>/Ltbp3<+>
- Mapk7 (mitogen-activated protein kinase 7): Mapk7<b2b2346Clo>/Mapk7<b2b2346Clo>
- Mapt (microtubule-associated protein tau): Mapt<tm1b(EUCOMM)Hmgu>/Mapt<tm1b(EUCOMM)Hmgu>
- Mitf (melanogenesis associated transcription factor): Mitf<Tg(Tff3-Tmem207)2Tamo>/Mitf<+> PMID:28666097; Mitf<Tg(Tff3-Tmem207)2Tamo>/Mitf<Tg(Tff3-Tmem207)2Tamo> PMID:28666097
- Mks1 (MKS transition zone complex subunit 1): Mks1<krc>/Mks1<krc> PMID:19776033
- Mrgprb2 (MAS-related GPR, member B2): Mrgprb2<em1(IMPC)Tcp>/Mrgprb2<em1(IMPC)Tcp>
- Mtss1 (MTSS I-BAR domain containing 1): Mtss1<Gt(RRI034)Byg>/Mtss1<Gt(RRI034)Byg> PMID:20181743
- Myoz1 (myozenin 1): Myoz1<tm1b(EUCOMM)Hmgu>/Myoz1<tm1b(EUCOMM)Hmgu>
- Nacc1 (nucleus accumbens associated 1, BEN and BTB (POZ) domain containing): Nacc1<em1(IMPC)Hmgu>/Nacc1<em1(IMPC)Hmgu>
- Nek1 (NIMA (never in mitosis gene a)-related expressed kinase 1): Nek1<kat>/Nek1<kat> PMID:10589692; Nek1<kat-2J>/Nek1<kat-2J> PMID:10589692
- Nek8 (NIMA (never in mitosis gene a)-related expressed kinase 8): Nek8<jck>/Nek8<jck> PMID:12405636
- Nelfa (negative elongation factor complex member A, Whsc2): Nelfa<em1(IMPC)Tcp>/Nelfa<+>
- Nphp3 (nephronophthisis 3 (adolescent)): Nphp3<pcy>/Nphp3<pcy> PMID:28205547; Nphp3<pcy>/Nphp3<pcy> PMID:8636651; Nphp3<pol>/Nphp3<pol>
- Nucb1 (nucleobindin 1): Nucb1<em1(IMPC)Mbp>/Nucb1<em1(IMPC)Mbp>
- Pccb (propionyl Coenzyme A carboxylase, beta polypeptide): Pccb<tm1.1(KOMP)Vlcg>/Pccb<+>
- Pdcd6ip (programmed cell death 6 interacting protein): Pdcd6ip<em1(IMPC)Mbp>/Pdcd6ip<em1(IMPC)Mbp>
- Pkd1 (polycystin 1, transient receptor potential channel interacting): Pkd1<tm2Jzh>/Pkd1<tm2Jzh> PMID:11689485; Pkd1<tm3.1Jzh>/Pkd1<tm3.1Jzh> PMID:18385665; Pkd1<tm2Jzh>/Pkd1<tm2Jzh> PMID:18385665; 5 more
- Pkd2 (polycystin 2, transient receptor potential cation channel): Pkd2<tm1Som>/Pkd2<tm2Som> PMID:10615132; Pkd2<m1Btlr>/Pkd2<m1Btlr>
- Plekha8 (pleckstrin homology domain containing A8): Plekha8<tm1b(KOMP)Wtsi>/Plekha8<tm1b(KOMP)Wtsi>
- Plekhm1 (pleckstrin homology and RUN domain containing M1): Plekhm1<tm1b(EUCOMM)Hmgu>/Plekhm1<tm1b(EUCOMM)Hmgu>
- Ppil1 (peptidylprolyl isomerase (cyclophilin)-like 1): Ppil1<em1(IMPC)Mbp>/Ppil1<+>
- Ptgis (prostaglandin I2 (prostacyclin) synthase): Ptgis<em1(IMPC)Mbp>/Ptgis<em1(IMPC)Mbp>
- Qrich1 (glutamine-rich 1): Qrich1<b2b2404Clo>/Qrich1<b2b2404Clo>
- Rabgap1 (RAB GTPase activating protein 1): Rabgap1<tm1b(EUCOMM)Hmgu>/Rabgap1<tm1b(EUCOMM)Hmgu>
- Rnd3 (Rho family GTPase 3): Rnd3<tm1b(EUCOMM)Hmgu>/Rnd3<+>
- Robo1 (roundabout guidance receptor 1): Robo1<b2b872Clo>/Robo1<b2b872Clo>
- Sclt1 (sodium channel and clathrin linker 1): Sclt1<Tg(CAG-sb10)1Dla>/Sclt1<Tg(CAG-sb10)1Dla> PMID:28486600
- Sdccag8 (serologically defined colon cancer antigen 8): Sdccag8<em1Lji>/Sdccag8<em1Lji> PMID:35503560
- Slc3a1 (solute carrier family 3, member 1): Slc3a1<tm1.1(KOMP)Vlcg>/Slc3a1<tm1.1(KOMP)Vlcg>
- Slc9a1 (solute carrier family 9 (sodium/hydrogen exchanger), member 1): Slc9a1<em1(IMPC)Mbp>/Slc9a1<+>
- Slit2 (slit guidance ligand 2): Slit2<b2b1200.1Clo>/Slit2<b2b1200.1Clo>
- Tdrp (testis development related protein): Tdrp<tm1.1(KOMP)Vlcg>/Tdrp<tm1.1(KOMP)Vlcg>
- Tmem216 (transmembrane protein 216): Tmem216<em1Cya>/Tmem216<em1Cya> PMID:38261656
- Tmem67 (transmembrane protein 67): Tmem67<b2b1163.1Clo>/Tmem67<b2b1163.1Clo>; Tmem67<b2b1291.1Clo>/Tmem67<b2b1291.1Clo>
- Trak1 (trafficking protein, kinesin binding 1): Trak1<em1(IMPC)Ccpcz>/Trak1<+>
- Ttbk2 (tau tubulin kinase 2): Ttbk2<tm1a(EUCOMM)Hmgu>/Ttbk2<tm1a(EUCOMM)Hmgu> PMID:30532139
- Ttc21b (tetratricopeptide repeat domain 21B): Ttc21b<aln>/Ttc21b<aln> PMID:24700869
- Tulp3 (TUB like protein 3): Tulp3<m1Kflj>/Tulp3<m1Kflj> PMID:30799240
- ur (urogenital): ur/ur
- Wars1 (tryptophanyl-tRNA synthetase1): Wars1<tm1b(EUCOMM)Hmgu>/Wars1<+>
- Wwtr1 (WW domain containing transcription regulator 1): Wwtr1<tm1Benj>/Wwtr1<tm1Benj> PMID:17636028; Wwtr1<tm1Hku>/Wwtr1<tm1Hku> PMID:18172001; Wwtr1<tm1Benj>/Wwtr1<tm1Benj>; 1 more
- Zdhhc5 (zinc finger, DHHC domain containing 5): Zdhhc5<tm1e.1(EUCOMM)Hmgu>/Zdhhc5<tm1e.1(EUCOMM)Hmgu>
